regulation of lipid metabolic process (GO:0019216)
Danio rerio, FishEnrichr library GO Biological Process 2018

Set type: genes annotated to a Gene Ontology biological process

Genes (15):
pparda, si:ch211-284e13, si:ch73-335l21, noc3l, irs4a, opa3, yy1b, pparaa, ddit3, irs1, ppardb, irs2b, pparg, irs2a, pparab
